Disease: syndromic X-linked intellectual disability Cabezas type
Species: Xenopus tropicalis
Database: Alliance of Genome Resources disease annotations
Description: A syndromic X-linked intellectual disability characterized by intellectual deficit, muscle wasting, short stature, hypogonadism, and abnormal gait, with variable occurrence of prominent lower lip, kyphosis, joint hyperextensibility, tremor, decreased fine motor coordination and impaired speech that has material basis in mutation in the CUL4B gene on chromosome Xq24.
Identifier: DOID:0060822
Synonyms: Cabezas syndrome; Cabezas syndrome; syndromic X-linked mental retardation 15; Cabezas X-Linked Mental Retardation Syndrome; CUL4B-RELATED X-LINKED INTELLECTUAL DISABILITY; mental retardation, X-linked, syndromic 15 (Cabezas type); MRSS
Parent terms: is a syndromic X-linked intellectual disability; is a hypogonadism; is a Growth Disorders
Evidence codes: IEA electronic annotation

Associated genes (1):
- cul4b (cullin 4B): implicated via orthology, IEA based on CUL4B (Hsa)
